Organism: Homo sapiens
Source: Enrichr library Rare Diseases AutoRIF Gene Lists
Set type: genes associated with a disease
Resource: https://amp.pharm.mssm.edu/geneshot/

Genes (13):
CBLB, MMACHC, ACACB, KCTD10, MVK, EGFR, CBL, UBE3B, CBLC, MMAB, MMAA, MMUT, ATR

Gene set: Methylmalonic aciduria cblB type
